Organism: Mus musculus
Source: SMPDB, Enrichment Map gene sets
Note: members projected from human orthologs

Genes (11):
- Akr1c6 (aldo-keto reductase family 1, member C6)
- Akr1d1 (aldo-keto reductase family 1, member D1)
- Cyp11a1 (cytochrome P450, family 11, subfamily a, polypeptide 1)
- Cyp11b1 (cytochrome P450, family 11, subfamily b, polypeptide 1)
- Cyp11b2 (cytochrome P450, family 11, subfamily b, polypeptide 2)
- Cyp17a1 (cytochrome P450, family 17, subfamily a, polypeptide 1)
- Cyp21a1 (cytochrome P450, family 21, subfamily a, polypeptide 1)
- Hsd11b1 (hydroxysteroid 11-beta dehydrogenase 1)
- Hsd11b2 (hydroxysteroid 11-beta dehydrogenase 2)
- Hsd3b1 (hydroxy-delta-5-steroid dehydrogenase, 3 beta- and steroid delta-isomerase 1)
- Hsd3b6 (hydroxy-delta-5-steroid dehydrogenase, 3 beta- and steroid delta-isomerase 6)

Pathway: Adrenal Hyperplasia Type 3 or Congenital Adrenal Hyperplasia Due to 21-Hydroxylase Deficiency
Identifier: SMP0000373
